Organism: Homo sapiens
Source: Human Reference Atlas ASCT+B tables
Organ: large intestine
References: PMID:2618659; https://doi.org/10.1111/j.1440-1827.1989.tb02421.x; PMID:12969318; https://doi.org/10.1034/j.1600-065x.2003.00072.x

Gene markers (3):
ACTA1 RSPO3 WNT2B

Protein markers (1):
- ACTA1 (actin alpha 1, skeletal muscle)

Cell type: pericryptal fibroblastic sheath, large intestine
Located in: lamina propria
